N-glycan processing
Gallus gallus, Gene Ontology annotations

The conversion of N-linked glycan (N = nitrogen) structures from the initially transferred oligosaccharide to a mature form, by the actions of glycosidases and glycosyltransferases. The early processing steps are conserved and play roles in glycoprotein folding and trafficking.

Identifier: GO:0006491
Synonyms: N-linked glycoprotein maturation
Parent terms: is a glycoprotein biosynthetic process; part of protein N-linked glycosylation
Child terms with annotated genes: N-glycan processing to lysosome (1); endoplasmic reticulum N-glycan trimming (1)
Aspect: biological process
Evidence codes: IBA biological aspect of ancestor; IEA electronic annotation; ISS sequence or structural similarity

Genes annotated directly (3):
- FUT10 (fucosyltransferase 10): involved in, IEA
- FUT11 (fucosyltransferase 11): involved in, IEA
- MGAT4A (alpha-1,3-mannosyl-glycoprotein 4-beta-N-acetylglucosaminyltransferase A): involved in, IEA; ISS

Genes annotated directly: involved in, IBA (7):
- ENGASE (endo-beta-N-acetylglucosaminidase)
- GANC (glucosidase alpha, neutral C)
- MAN2A1 (mannosidase alpha class 2A member 1)
- ST8SIA1 (ST8 alpha-N-acetyl-neuraminide alpha-2,8-sialyltransferase 1)
- ST8SIA3 (ST8 alpha-N-acetyl-neuraminide alpha-2,8-sialyltransferase 3)
- ST8SIA3L (ST8 alpha-N-acetyl-neuraminide alpha-2,8-sialyltransferase 3 like)
- ST8SIA6 (ST8 alpha-N-acetyl-neuraminide alpha-2,8-sialyltransferase 6)

Further genes annotated to more specific terms (2):
- GNPTAB (N-acetylglucosamine-1-phosphate transferase alpha and beta subunits)
- MAN1B1 (mannosidase alpha class 1B member 1)
